Set: Echovirus E26 2C
Species: Homo sapiens
Database: Enrichr library Virus-Host PPI P-HIPSTer 2020
Set type: human proteins that interact, or are predicted to interact, with a virus or viral protein
Resource: http://phipster.org/

Genes (32):
- ATAD3A (ATPase family AAA domain containing 3A)
- ATM (ATM serine/threonine kinase)
- ATP5F1A (ATP synthase F1 subunit alpha)
- BCS1L (BCS1 ubiquinol-cytochrome c reductase complex chaperone)
- BRCA1 (BRCA1 DNA repair associated)
- CD55 (CD55 molecule (Cromer blood group))
- CXADR (CXADR cell adhesion molecule)
- ELAVL1 (ELAV like RNA binding protein 1)
- FN1 (fibronectin 1)
- GRB2 (growth factor receptor bound protein 2)
- MCM7 (minichromosome maintenance complex component 7)
- PAICS (phosphoribosylaminoimidazole carboxylase and phosphoribosylaminoimidazolesuccinocarboxamide synthase)
- PSMC1 (proteasome 26S subunit, ATPase 1)
- PSMC4 (proteasome 26S subunit, ATPase 4)
- RAD23B (RAD23 nucleotide excision repair protein B)
- RUVBL1 (RuvB like AAA ATPase 1)
- SFN (stratifin)
- SRC (SRC proto-oncogene, non-receptor tyrosine kinase)
- STAT1 (signal transducer and activator of transcription 1)
- STAT3 (signal transducer and activator of transcription 3)
- TAP2 (transporter 2, ATP binding cassette subfamily B member)
- TERF1 (telomeric repeat binding factor 1)
- TERF2 (telomeric repeat binding factor 2)
- TK1 (thymidine kinase 1)
- UBC (ubiquitin C)
- VCP (valosin containing protein)
- YWHAB (tyrosine 3-monooxygenase/tryptophan 5-monooxygenase activation protein beta)
- YWHAE (tyrosine 3-monooxygenase/tryptophan 5-monooxygenase activation protein epsilon)
- YWHAG (tyrosine 3-monooxygenase/tryptophan 5-monooxygenase activation protein gamma)
- YWHAH (tyrosine 3-monooxygenase/tryptophan 5-monooxygenase activation protein eta)
- YWHAQ (tyrosine 3-monooxygenase/tryptophan 5-monooxygenase activation protein theta)
- YWHAZ (tyrosine 3-monooxygenase/tryptophan 5-monooxygenase activation protein zeta)
